Organism: Homo sapiens
Source: miEAA, miRTarBase mature

microRNAs (95):
hsa-miR-106a-3p hsa-miR-1207-5p hsa-miR-1271-5p hsa-miR-129-5p hsa-miR-1537-5p hsa-miR-17-5p hsa-miR-182-5p hsa-miR-1827 hsa-miR-1910-3p hsa-miR-1972 hsa-miR-214-5p hsa-miR-24-3p hsa-miR-3125 hsa-miR-3150b-3p hsa-miR-3153 hsa-miR-3154 hsa-miR-3185 hsa-miR-3199 hsa-miR-329-3p hsa-miR-335-5p hsa-miR-3609 hsa-miR-3612 hsa-miR-362-3p hsa-miR-3622b-5p hsa-miR-365a-5p
hsa-miR-365b-5p hsa-miR-3672 hsa-miR-379-3p hsa-miR-383-3p hsa-miR-3916 hsa-miR-3929 hsa-miR-4284 hsa-miR-4287 hsa-miR-4327 hsa-miR-4469 hsa-miR-4478 hsa-miR-4524a-3p hsa-miR-4649-3p hsa-miR-4685-3p hsa-miR-4695-5p hsa-miR-4722-5p hsa-miR-4736 hsa-miR-4740-3p hsa-miR-4763-3p hsa-miR-4768-3p hsa-miR-4780 hsa-miR-4784 hsa-miR-4797-5p hsa-miR-485-5p hsa-miR-5007-5p
hsa-miR-518a-5p hsa-miR-5197-3p hsa-miR-5197-5p hsa-miR-520g-3p hsa-miR-520h hsa-miR-527 hsa-miR-544a hsa-miR-548ah-5p hsa-miR-548aw hsa-miR-5584-5p hsa-miR-623 hsa-miR-650 hsa-miR-6511a-5p hsa-miR-6514-3p hsa-miR-665 hsa-miR-6733-5p hsa-miR-6739-5p hsa-miR-6773-3p hsa-miR-6778-3p hsa-miR-6780b-3p hsa-miR-6801-3p hsa-miR-6808-5p hsa-miR-6810-3p hsa-miR-6811-3p hsa-miR-6840-3p
hsa-miR-6841-3p hsa-miR-6847-3p hsa-miR-6859-5p hsa-miR-6864-3p hsa-miR-6867-3p hsa-miR-6879-3p hsa-miR-6893-5p hsa-miR-7113-3p hsa-miR-7150 hsa-miR-7160-5p hsa-miR-7515 hsa-miR-765 hsa-miR-7703 hsa-miR-7977 hsa-miR-8052 hsa-miR-8055 hsa-miR-8064 hsa-miR-8485 hsa-miR-940 hsa-miR-96-5p

microRNA set: CPE
